Organism: Mus musculus
Source: MSigDB 2026.2.Mm, GO biological process

Members (8):
- Dmrt1 (doublesex and mab-3 related transcription factor 1)
- Eif4g3 (eukaryotic translation initiation factor 4 gamma, 3)
- Fbxo5 (F-box protein 5)
- Piwil2 (piwi-like RNA-mediated gene silencing 2)
- Prdm9 (PR domain containing 9)
- Psma8 (proteasome subunit alpha 8)
- Wee2 (WEE1 homolog 2 (S. pombe))
- Zwint (ZW10 interactor)

Set: GOBP_REGULATION_OF_MEIOSIS_I
regulation of meiosis I
Exact source: GO:0060631
